# abnormal neuroanatomy (part 3 of 4)

Organism: Drosophila melanogaster
Source: FlyBase phenotype annotations (phenotypic class, or the anatomical structure affected)
Aspect: phenotypic class

Phenotype that is any abnormality in the anatomy of the nervous system (FBbt:00005093). 'nervous system' is defined as: 'All the nerve centers and nerve fibers in the central, visceral and peripheral nervous systems.'

Genes whose perturbation gives this phenotype, continued:
- mir-184: mir-184<KO.P> (third instar larval stage) PMID:26306777; mir-184<KO.P> (embryonic stage) PMID:26306777
- mir-210: mir-210<KO> (adult stage) PMID:31356596; mir-210<ΔSeed> (adult stage) PMID:30670478; mir-210<Δ> (adult stage) PMID:30670478; 1 more
- mir-263b: mir-263b<Δ> (adult stage) PMID:31426557
- mir-279: mir-279<S096207> (adult stage, somatic clone) PMID:22049409; mir-279<S096207> PMID:18309086; mir-279<ex36> (adult stage, somatic clone) PMID:26042831; 1 more
- mir-31a: mir-31a<KO> (adult stage) PMID:28754981
- mir-8: mir-8<Δ> (second instar larval stage) PMID:24718988; mir-8<Δ2> PMID:19915559; mir-8<Δ> (third instar larval stage) PMID:24718988; 2 more
- mir-let7: mir-let7<Δ.cSa> (recessive) PMID:20671708
- mira: mira<RR127> PMID:19914234; mira<11A017> PMID:26092715; mira<L44> PMID:19914234
- missing-parts (missing parts): missing-parts<AG33> PMID:21750678
- Mitofilin (mitofilin): Mitofilin<LL02849> (third instar larval stage) PMID:28904209
- Mkk4: Mkk4<e01485> (somatic clone) PMID:20035736
- mle (maleless): mle<nap-ts1> (third instar larval stage) PMID:12500309; mle<nap-ts1> (adult stage) PMID:22513411; mle<nap-ts1> (heat sensitive) PMID:14960616
- Mmp1: Mmp1<Q112stop> (embryonic stage) PMID:18045838; Mmp1<Q273stop> (pupal stage) PMID:16210248
- Mmp2: Mmp2<W307stop> (embryonic stage) PMID:21471368; Mmp2<W307stop> (embryonic stage) PMID:18045838; Mmp2<W307stop> (pupal stage) PMID:16210248
- mmy: mmy<slm> (embryonic stage) PMID:28634210; mmy<G131> (embryonic stage 16) PMID:16793242; mmy<J1201> (embryonic stage 16) PMID:16793242
- mnb: mnb<1> PMID:24977345; mnb<f01371> PMID:24977345; mnb<d419> (dominant, larval stage) PMID:39271109
- Mob2: Mob2<DG30103> (third instar larval stage) PMID:23979583; Mob2<H4-5> (third instar larval stage) PMID:23979583; Mob2<Δ18> (third instar larval stage) PMID:23979583
- mod(mdg4): mod(mdg4)<bpd1> (larval stage, recessive) PMID:10363916; mod(mdg4)<bpdEX1> (larval stage, recessive) PMID:10363916
- Moe: Moe<G0323> (somatic clone, third instar larval stage) PMID:23544124; Moe<G0323> (third instar larval stage) PMID:23544124; Moe<PL54> (pupal stage, somatic clone) PMID:31371377; 2 more
- Mon1: Mon1<Δ181> (third instar larval stage) PMID:26290519
- mop: mop<13A023> PMID:26092715
- mora: mora<2> (somatic clone) PMID:24643112
- Mp: Mp<ΔC12-25> (embryonic stage) PMID:19469789; Mp<ΔN4-11> (embryonic stage) PMID:19469789
- mr: mr<3> PMID:15550251
- Mrtf: Mrtf<Δ7> (adult stage, recessive) PMID:24012317
- msi: msi<1> (adult stage, cell autonomous, somatic clone) PMID:34525368
- msn: msn<03349> PMID:12467587
- mt:ATPase6: mt:ATPase6<1> PMID:16421301
- mt:CoI: mt:CoI<R301S> PMID:18653897
- mt:ND2: mt:ND2<del1> (progressive) PMID:25085991
- mtgo: mtgo<MI11367> (third instar larval stage) PMID:30539716; mtgo<e02963> (dominant, third instar larval stage) PMID:30539716
- mth: mth<1> PMID:12367510
- mTor: mTor<ΔP> (larval stage) PMID:26063572; mTor<ΔP> (adult stage, somatic clone) PMID:32175842; mTor<ΔP> (somatic clone) PMID:22921367; 3 more
- mts: mts<k12502> (somatic clone) PMID:36452406; mts<299> (somatic clone) PMID:21558368; mts<299> (larval stage) PMID:19502489
- mud: mud<3> (embryonic stage) PMID:26893348
- mus101: mus101<A> (larval stage, conditional) PMID:34158506
- mute: mute<03P101> PMID:26092715; mute<05FH> PMID:26092715
- myd: myd<3PM71> (adult stage, progressive) PMID:33667157
- myo: myo<Δ1> (larval stage) PMID:38913612; myo<CR2> (larval stage) PMID:38913612
- mys (myospheroid): mys<b9> (larval stage, recessive) PMID:10572057; mys<ts1> (third instar larval stage) PMID:28219985; mys<1> (larval stage, recessive, somatic clone) PMID:41325493; 10 more
- N (Notch): N<act.sev> (adult stage, dominant) PMID:38885804; N<l1N-ts1> (larval stage, temperature conditional) PMID:21262215; N<ICN.UAS> (somatic clone, third instar larval stage) PMID:16508311; 25 more
- nab: nab<G26> (embryonic stage) PMID:18948419; nab<SH143> (embryonic stage) PMID:18948419; nab<R52> (embryonic stage) PMID:22241838
- Nab2: Nab2<ex3> (adult stage, somatic clone) PMID:25980665; Nab2<ex3> (larval stage) PMID:38985523; Nab2<ex3> (adult stage) PMID:28793261; 3 more
- nAChRalpha7 (nicotinic Acetylcholine Receptor alpha7): nAChRα7<unspecified> PMID:23293292
- Nak (Numb-associated kinase): Nak<2> (larval stage, recessive) PMID:22017988; Nak<1> (larval stage) PMID:22017988
- nanos: nanos<gnanosSREs-> (third instar larval stage) PMID:18472422; nanos<gnanosGRH-> (third instar larval stage) PMID:18472422; nanos<αTub84B.UTR.Tag:HA> (third instar larval stage) PMID:18472422; 2 more
- NaPi-III: NaPi-III<21-4> (dominant) PMID:29259219; NaPi-III<15-1> (dominant) PMID:29259219
- Ncc69: Ncc69<r2> (third instar larval stage) PMID:21125654; Ncc69<r1> (third instar larval stage) PMID:21125654
- Nct: Nct<ST1> (somatic clone) PMID:16145661; Nct<ST2> (somatic clone) PMID:16145661
- ND-23: ND-23<60114> (progressive, recessive) PMID:29496745
- Ndg: Ndg<Δ1.4> (third instar larval stage) PMID:30567930
- Nedd8: Nedd8<AN015> PMID:15843622
- nej: nej<Q7> PMID:10774723; nej<XII-13D1> PMID:21213301; nej<S342> PMID:10774723; 1 more
- nemy: nemy<26.2> (third instar larval stage) PMID:26237434
- nerfin-1: nerfin-1<159> (larval stage, somatic clone) PMID:28242614
- NetA (Netrin-A): NetA<BG02298> (third instar larval stage) PMID:26794680; NetA<Δ> (embryonic stage) PMID:20223758
- NetB: NetB<Δ> (embryonic stage) PMID:20223758; NetB<GS1029> PMID:18817735
- Neto: Neto<109> PMID:24353060; Neto<109> PMID:25723514; Neto<109> (third instar larval stage) PMID:22499592
- neur: neur<13P10> (embryonic stage) PMID:22241838; neur<EMS1> PMID:11696324; neur<13P010> PMID:26092715; 3 more
- Nf1: Nf1<E2> (larval stage) PMID:23175848; Nf1<E2> (third instar larval stage) PMID:24278035
- NFAT: NFAT<Δab> PMID:21185939
- ninaE: ninaE<P37H> (adult stage, progressive) PMID:20865169; ninaE<+t2.747> (adult stage, progressive) PMID:20865169; ninaE<D1> (adult stage) PMID:20865169; 2 more
- Nipped-B: Nipped-B<407> (adult stage, male) PMID:26544867; Nipped-B<292.1> (adult stage, male) PMID:26544867
- Nlg1: Nlg1<unspecified> (third instar larval stage) PMID:22864612; Nlg1<Δ46> PMID:22954894; Nlg1<G998> PMID:20547130; 7 more
- Nlg2: Nlg2<KO70> (third instar larval stage) PMID:28498949; Nlg2<CL2> (third instar larval stage) PMID:23136438; Nlg2<KO70> (third instar larval stage) PMID:23136438; 4 more
- Nlg3 (Neuroligin 3): Nlg3<KO127> (third instar larval stage) PMID:29107812
- Nlg4: Nlg4<LL01874> PMID:24068821; Nlg4<KO10> (adult stage) PMID:28366281; Nlg4<KO10> (third instar larval stage) PMID:28912273
- Nmnat: Nmnat<2> (adult stage, somatic clone) PMID:34384519; Nmnat<1> (adult stage, somatic clone) PMID:23264732; Nmnat<Δ4790-1> (adult stage, somatic clone) PMID:28683272; 2 more
- nmo: nmo<unspecified> (third instar larval stage) PMID:19451277
- nocte: nocte<d07154> (embryonic stage) PMID:36271407; nocte<1> (larval stage) PMID:36271407; nocte<d07154> (larval stage) PMID:36271407
- nolo: nolo<ΔA23> (larval stage) PMID:37536338
- nonC: nonC<MC45> PMID:20826458; nonC<1> PMID:20826458
- norpA: norpA<P12> (conditional) PMID:23228091; norpA<P24> (third instar larval stage) PMID:21903815; norpA<EE5> PMID:2500507; 2 more
- Nos: Nos<Δall> (P-stage) PMID:26771490; Nos<ΔN-ter> (P-stage) PMID:26771490; Nos<Δ15> (P-stage, recessive) PMID:26771490; 2 more
- not: not<F1935> (somatic clone, third instar larval stage) PMID:18516287; not<02069> PMID:18188155
- Notum (notum): Notum<10A008> PMID:26092715
- Npc1a: Npc1a<1> (adult stage, progressive) PMID:18579730; Npc1a<1> (adult stage) PMID:18579730
- Nrg (Neuroglian): Nrg<849> (P-stage) PMID:34276554; Nrg<l4> (somatic clone, third instar larval stage) PMID:23610557; Nrg<180.I.UAS> PMID:24560702; 19 more
- Nrk: Nrk<k14301> (third instar larval stage) PMID:21943192
- nrv2: nrv2<G74> PMID:16213218
- Nrx-1: Nrx-1<273> (adult stage, somatic clone) PMID:28366281; Nrx-1<273> (adult stage) PMID:28366281; Nrx-1<Δ83> (adult stage) PMID:28366281; 6 more
- Nrx-IV: Nrx-IV<4025> PMID:16213218
- NT1: NT1<55> PMID:23892553; NT1<41> PMID:23892553; NT1<41> PMID:19018662
- Ntan1: Ntan1<Mz97> (recessive, third instar larval stage) PMID:30002129
- nub: nub<2> PMID:17220884
- nudC: nudC<PL00045> (somatic clone) PMID:26490864
- nudE: nudE<39A> (third instar larval stage) PMID:25908857
- numb: numb<2> (somatic clone) PMID:17182871; numb<2> (somatic clone) PMID:24550111; numb<EY03840> (embryonic stage, recessive) PMID:39334829; 17 more
- Nup188: Nup188<10B> (larval stage) PMID:32275884
- Nup358: Nup358<12A002> PMID:26092715; Nup358<11P014> PMID:26092715
- nwk: nwk<2> (third instar larval stage) PMID:18701694; nwk<1> (third instar larval stage) PMID:18701694; nwk<2> PMID:14980202; 2 more
- O-fut1: Ofut1<2834> (third instar larval stage) PMID:22038743
- oaf: oaf<T3> PMID:8001779
- oc (ocelliless): oc<76> PMID:17070515
- Octbeta1R: Octβ1R<1> (third instar larval stage) PMID:22553037
- Octbeta2R (Octopamine beta2 receptor): Octβ2R<f05679> (recessive, third instar larval stage) PMID:22553037
- olf413: olf413<MI02014-TG4.0> (embryonic stage) PMID:38326892; olf413<SG1.1> (embryonic stage) PMID:38326892
- Oli: Oli<Δ9> (embryonic stage) PMID:22796650
- omd: omd<348> (larval stage, somatic clone) PMID:31018143; omd<126> (larval stage, somatic clone) PMID:31018143
- Opa1: Opa1<s3475> (adult stage, dominant) PMID:31101394; Opa1<s3475> (adult stage, somatic clone - tissue specific) PMID:39177028
- Optix: Optix<1> (late third instar larval stage, somatic clone) PMID:25074684
- orb2: orb2<c06090> (embryonic stage) PMID:21900268; orb2<e01925> (embryonic stage) PMID:21900268
- Orc3: Orc3<lE49> (larval stage, recessive) PMID:10402193; Orc3<lE344> (larval stage, recessive) PMID:10402193
- Orc6: Orc6<35> (embryonic stage) PMID:19541634; Orc6<35> (larval stage) PMID:19541634; Orc6<35> (larval stage) PMID:33037049
- Orco: Orco<2> (adult stage, progressive) PMID:38832356
- orion: orion<1> (adult stage, cell non-autonomous) PMID:33758182; orion<ΔC> (adult stage) PMID:33758182; orion<1> (pupal stage) PMID:33758182
- osa: osa<308> (larval stage, somatic clone) PMID:24630726
- p120ctn: p120ctn<308> (third instar larval stage) PMID:16003769; p120ctn<308> PMID:18166433
- p130CAS (p130CAS): p130CAS<NP4466> PMID:17537798
- p38b: p38b<Δ45> (larval stage) PMID:23904612
- P43: P43<1>
- pAbp (poly(A) binding protein): pAbp<k10109> PMID:10890448; pAbp<k10109> (larval stage) PMID:12196557
- Pak: Pak<16> (cell non-autonomous, somatic clone) PMID:12588847; Pak<6-2> (embryonic stage) PMID:26460947
- PAPLA1: PAPLA1<2-1397> (adult stage, progressive)
- par-1: par-1<Δ-16> (pupal stage, somatic clone) PMID:28554895; par-1<k06323> (larval stage) PMID:17224403
- para: para<ts1> (recessive, heat sensitive) PMID:8613752; para<ts1> PMID:19822673; para<ts1> (third instar larval stage, heat sensitive) PMID:23054837
- Parg: Parg<27.1> (adult stage) PMID:14676324
- park: park<25> (adult stage) PMID:28211874; park<25> (adult stage) PMID:27336715; park<25> (adult stage) PMID:27031963; 8 more
- pasha: pasha<KO> PMID:24474768
- path: path<Δ> (larval stage) PMID:26735916; path<dg50> (cell autonomous, somatic clone) PMID:26063572; path<dg50> (germline clone, larval stage) PMID:26063572; 2 more
- Patr-1: Patr-1<d3> (third instar larval stage) PMID:23097047; Patr-1<EY10289> (third instar larval stage) PMID:23097047
- Patronin: Patronin<c9-c5> (pupal stage, somatic clone) PMID:30920370; Patronin<c9-c5> (larval stage, somatic clone) PMID:30920370; Patronin<k07433> (pupal stage, somatic clone) PMID:30920370
- pav: pav<3C53> (embryonic stage, recessive) PMID:23979936
- pbl: pbl<09645> (embryonic stage) PMID:23177958; pbl<KG07669> (embryonic stage) PMID:23177958
- Pc: Pc<08P003> PMID:26092715; Pc<15> (somatic clone) PMID:16495309; Pc<15> (somatic clone) PMID:17437999
- Pcl: Pcl<04FG> PMID:26092715; Pcl<05FAF> PMID:26092715; Pcl<03P002> PMID:26092715; 4 more
- Pdf: Pdf<01> (adult stage) PMID:32619484
- Pdfr: Pdfr<5304> (adult stage) PMID:32619484
- Pdk1: Pdk1<33> (third instar larval stage) PMID:21930778
- pdm2: pdm2<UAS.Tag:HA> (embryonic stage) PMID:18948419
- pdm3: pdm3<f00828> (third instar larval stage) PMID:29367405; pdm3<1> PMID:22190420
- Pdzd8: Pdzd8<KO> (larval stage, conditional) PMID:40156832
- pea: pea<01P030> PMID:26092715; pea<05P031> PMID:26092715; pea<05C120> PMID:26092715; 1 more
- Pect: Pect<omb593> (adult stage, progressive, somatic clone, conditional) PMID:30737130; Pect<LL06325> (adult stage, progressive, somatic clone) PMID:30737130; Pect<38K> (adult stage, progressive, somatic clone) PMID:30737130; 2 more
- Pen: Pen<mbmB> (adult stage, recessive) PMID:31965871
- per: per<01> PMID:17443798
- Pex1: Pex1<s4868> (embryonic stage 15) PMID:21669930
- Pex16 (Peroxin 16): Pex16<1> PMID:21826223
- Pex5 (Peroxin 5): Pex5<MI06050> (embryonic stage 15) PMID:30389805
- Pfdn2: Pfdn2<Δ10> (third instar larval stage) PMID:27025979
- Pgi (Phosphoglucose isomerase): Pgi<EY09730> (adult stage, progressive) PMID:24882066
- ph-p: ph-p<602> (somatic clone) PMID:16495309
- PI31: PI31<KO> (cell autonomous, larval stage, somatic clone) PMID:31327739; PI31<KO> (larval stage) PMID:31327739
- Pi3K59F: Pi3K59F<Δm22> (adult stage, somatic clone) PMID:25458013
- Pi3K92E: Pi3K92E<A> (adult stage, somatic clone) PMID:32175842
- pic: pic<W197> (larval stage, somatic clone) PMID:31170139; pic<5-1> (larval stage) PMID:31170139; pic<HK-2-3> (larval stage) PMID:31170139; 1 more
- Piezo: Piezo<KO> (larval stage, conditional) PMID:34158506; Piezo<KO> (larval stage, recessive) PMID:41325493
- PIG-V: PIG-V<A276V> (adult stage, progressive) PMID:22575127
- Pink1: Pink1<5> (adult stage, dominant) PMID:31101394; Pink1<B9> (adult stage, progressive) PMID:23867819; Pink1<5> (progressive) PMID:19118185; 16 more
- pins: pins<P89> (embryonic stage) PMID:12571286; pins<P89> (third instar larval stage) PMID:27025979; pins<P62> PMID:16357871
- pk: pk<sple-1> (P-stage) PMID:33113378; pk<1> (P-stage) PMID:33113378; pk<sple-1> (embryonic stage) PMID:21276947
- Pka-C1: Pka-C1<B3> (somatic clone) PMID:25017992; Pka-C1<H2> (somatic clone) PMID:25017992; Pka-C1<B3> PMID:16272123; 1 more
- Pka-R1 (Protein kinase, cAMP-dependent, regulatory subunit type 1): Pka-R1<12C042> PMID:26092715
- Pka-R2: Pka-R2<EP2162> PMID:14976319
- Pkc98E: Pkc98E<f06221> (embryonic stage) PMID:23861806
- Pldn: Pldn<Δ1> (wandering third instar larval stage, conditional) PMID:28317021; Pldn<Δ1> (third instar larval stage) PMID:27927957; Pldn<Δ1> (wandering third instar larval stage) PMID:28317021
- PlexA: PlexA<ΔSema> (P-stage) PMID:38738602; PlexA<MB09499> (P-stage) PMID:38738602; PlexA<22> (P-stage) PMID:38738602; 2 more
- PlexB: PlexB<KG00878> (adult stage) PMID:31564592; PlexB<KG00878> (embryonic stage) PMID:21521614; PlexB<KG00878> (embryonic stage) PMID:23028146; 6 more
- plum: plum<Δ1> (adult stage) PMID:31611773; plum<Δ2> (larval stage) PMID:23664613; plum<Δ2> (larval stage); 8 more
- Pmm2: Pmm2<FS2> (first instar larval stage) PMID:26940433
- pnr: pnr<VX6> (somatic clone) PMID:24290980
- pnt (pointed): pnt<Δ88> PMID:12702656; pnt<P1-90> (larval stage) PMID:27510969; pnt<05484Δ33> (larval stage, somatic clone) PMID:22143802; 1 more
- poe: poe<01659>
- polk: polk<1> (larval stage) PMID:16415365
- polo: polo<S025604> (larval stage, somatic clone) PMID:17805297; polo<S025604> (larval stage) PMID:17805297; polo<S132408> PMID:17805297
- pon: pon<unspecified> (somatic clone) PMID:17805297
- Ppn: Ppn<MI03189> (larval stage) PMID:38996053
- Ppt1: Ppt1<A179T> (embryonic stage 12, recessive) PMID:21203506; Ppt1<A179T> (embryonic stage 11, recessive) PMID:21203506; Ppt1<S77F> (embryonic stage 11, recessive) PMID:21203506; 7 more
- prd1: prd1<PS1> (pupal stage P5, somatic clone) PMID:30142146; prd1<M56> (prepupal stage P1, somatic clone) PMID:30142146
- prel: prel<1> (somatic clone) PMID:19855018; prel<1> (third instar larval stage) PMID:28209644
- PRL-1: PRL-1<4> (adult stage) PMID:31048465; PRL-1<2> (pharate adult stage) PMID:31048465; PRL-1<2> (adult stage, recessive) PMID:31048465
- proj: proj<unspecified> (larval stage) PMID:16415365
- pros: pros<38> (somatic clone) PMID:20660276; pros<17> (third instar larval stage) PMID:28350987; pros<17> (somatic clone) PMID:20152183; 17 more
- Prosap: Prosap<D101> (dominant, larval stage) PMID:29074576; Prosap<8k> (dominant, larval stage) PMID:29074576; Prosap<D101> (dominant, third instar larval stage) PMID:27225771; 3 more
- Prp8: Prp8<03F047> PMID:26092715
- Psc: Psc<03C041> PMID:26092715; Psc<04P022> PMID:26092715; Psc<04P014> PMID:26092715
- PsGEF: PsGEF<Δ21> (somatic clone) PMID:19422675; PsGEF<Δ21> PMID:19422675
- psidin: psidin<55D4> (adult stage, somatic clone) PMID:23152593; psidin<1> (adult stage, somatic clone) PMID:23152593; psidin<IG978> (adult stage, somatic clone) PMID:23152593
- Psn: Psn<G206A.PEPC.L> PMID:16713961; Psn<A79V.PEPC.L> PMID:16713961; Psn<M146L.PEPC.L> PMID:16713961; 6 more
- ptc (patched): ptc<unspecified> PMID:15754211
- Pten: Pten<1> (pupal stage, somatic clone) PMID:24068890; Pten<MGH1> (cell autonomous, somatic clone) PMID:22759636; Pten<117> (adult stage, somatic clone) PMID:32175842; 1 more
- Ptp10D (Protein tyrosine phosphatase 10D): Ptp10D<1> PMID:18356078; Ptp10D<1> (larval stage) PMID:11301252
- Ptp4E: Ptp4E<UAS.GFP> (embryonic stage) PMID:18237413
- Ptp52F: Ptp52F<18.3> PMID:17560973; Ptp52F<EP> PMID:17560973
- Ptp69D: Ptp69D<11> PMID:12807778; Ptp69D<21> PMID:12807778; Ptp69D<CRISPR.14> (somatic clone, third instar larval stage) PMID:28874572; 20 more
- Ptpmeg: Ptpmeg<1> (recessive) PMID:17138662
- Ptr: Ptr<23C> (embryonic stage) PMID:36081658
- Ptth: Ptth<Δ.R> (adult stage) PMID:39240259
- pum: pum<1> (somatic clone) PMID:14972682
- put: put<88> (embryonic stage, heat sensitive) PMID:17119022; put<10460> (larval stage, somatic clone) PMID:39137988; put<Δ61> (somatic clone) PMID:16437159
- Pvf3: Pvf3<js1> (larval stage) PMID:38996053
- Pvr: Pvr<KO2> PMID:12810602; Pvr<5363> PMID:12810602
- pyr (pyramus): pyr<18> (embryonic stage) PMID:25033182
- qless: qless<109> (larval stage, somatic clone) PMID:20889762; qless<264> (larval stage, somatic clone) PMID:20889762
- Rab1 (Rab1): Rab1<e01287> (prepupal stage P1, somatic clone) PMID:29769219; Rab1<11-4-72> PMID:17719548; Rab1<12-3-73> PMID:17719548; 1 more
- Rab10 (Rab10): Rab10<CRISPR> (larval stage) PMID:41325493
- Rab11: Rab11<93Bi> (larval stage) PMID:24553921
- Rab19: Rab19<Gal4-KO> (adult stage) PMID:33666175
- Rab26: Rab26<CRISPR> (adult stage) PMID:33666175
- Rab3: Rab3<rup> (larval stage) PMID:38086519; Rab3<rup> (larval stage) PMID:40166812
- Rab3-GEF: Rab3-GEF<SC225> (third instar larval stage) PMID:27022630
- Rab32: Rab32<unspecified> (adult stage) PMID:23395371
- Rab5 (Rab5): Rab5<2> (recessive, somatic clone, third instar larval stage) PMID:18758452; Rab5<2> (somatic clone) PMID:25312435; Rab5<2> (P-stage, somatic clone) PMID:25158855
- Rab7: Rab7<Gal4-KO> (adult stage, dominant) PMID:24327558; Rab7<Gal4-KO> (adult stage, progressive, somatic clone) PMID:24327558
- Rac1: Rac1<J11> (somatic clone) PMID:11919635; Rac1<J11> (somatic clone) PMID:17032066; Rac1<J11> (adult stage) PMID:38049063; 5 more
- Rac2: Rac2<Δ> PMID:16168982
- RagC-D: RagC-D<EY11726> (third instar larval stage) PMID:26387958
- RanGAP: RanGAP<EP1173> (female limited, progressive, third instar larval stage) PMID:30549175; RanGAP<EP1173> (prepupal stage) PMID:30549175; RanGAP<9> (second instar larval stage) PMID:30549175; 2 more
- raptor: raptor<del> (adult stage, somatic clone) PMID:32175842
- ras (raspberry): ras<11> PMID:16322525; ras<G0002> PMID:16322525
- Ras85D: Ras85D<05703> PMID:11923414
- RasGAP1: RasGAP1<mip-w+> (recessive) PMID:1610563
- RASSF8: boa<unspecified> PMID:17164414; boa<1> PMID:17164414; boa<2> PMID:17164414
- raw: raw<jj102> (somatic clone) PMID:25480915; raw<dcp-1> (recessive, third instar larval stage, conditional) PMID:31492772
- Rbbp5: Rbbp5<null> (larval stage, somatic clone) PMID:25285447
- Rcc1: Rcc1<08P014> PMID:26092715; Rcc1<08P004> PMID:26092715
- rdgB: rdgB<9> (adult stage) PMID:33597200; rdgB<9> PMID:6811136
- rdgH (retinal degeneration H): rdgH<2-4388> (adult stage, progressive)
- rdgI: rdgI<2-4316> (adult stage, progressive)
- Remo: Remo<1G5> (adult stage) PMID:38049063; Remo<1A3> (adult stage) PMID:38049063; Remo<1G9> (adult stage) PMID:38049063
- Reph: Reph<k08617A> (embryonic stage) PMID:22615969; Reph<k16918> (embryonic stage) PMID:22615969; Reph<1> (embryonic stage) PMID:22615969
- repo: repo<03702> (recessive) PMID:20808815; repo<64> PMID:19635453; repo<03702> (embryonic stage) PMID:25046770; 1 more
- Ret: Ret<LM1> (embryonic stage) PMID:29361562; Ret<C168> PMID:25764303; Ret<LM3> (embryonic stage) PMID:29361562; 2 more
- retn: retn<J1609> (somatic clone, third instar larval stage) PMID:18516287; retn<R971> (somatic clone, third instar larval stage) PMID:18516287
- rg: rg<FDD> (adult stage) PMID:23100440; rg<γ5> (adult stage) PMID:23100440; rg<p6> (third instar larval stage) PMID:26100104; 14 more
- Rheb: Rheb<3M2> (adult stage, somatic clone) PMID:32175842; Rheb<UAS.cSa> (third instar larval stage) PMID:26387958
- rho: rho<5> PMID:8426233; rho<unspecified> PMID:17164414
- Rho1: Rho1<72O> (recessive, somatic clone) PMID:11672527
- RhoGAP100F: RhoGAP100F<w46> (adult stage, somatic clone) PMID:23238725; RhoGAP100F<CD> (adult stage, somatic clone) PMID:23238725; RhoGAP100F<w46> (pupal stage, somatic clone) PMID:31353313; 1 more
- RhoGAP71E: RhoGAP71E<unspecified> (recessive, somatic clone) PMID:11672527
- RhoGAP92B: RhoGAP92B<G6428> PMID:21041451; RhoGAP92B<G4993> PMID:21041451
- RhoGAPp190: RhoGAPp190<2> (embryonic stage) PMID:23177958
- rib: rib<z1> (larval stage, recessive) PMID:9806782
- ric8a: ric8a<P587> (germline clone) PMID:16228012; ric8a<1> (maternal effect) PMID:16228011
- Rich: Rich<1> (somatic clone) PMID:21835342; Rich<2> (somatic clone) PMID:21835342
- rictor: rictor<Δ2> (somatic clone) PMID:24643112; rictor<Δ2> (cell autonomous, somatic clone) PMID:19875983; rictor<Δ42> (third instar larval stage) PMID:23393158; 1 more
- ringer: ringer<915> (third instar larval stage) PMID:27422099; ringer<915> (embryonic stage) PMID:27422099
- rl: rl<Sem> (dominant) PMID:11923414; rl<Sem> PMID:26398944; rl<Sem> (larval stage) PMID:19160443; 1 more
- RluA-1: RluA-1<del-HDR> (larval stage) PMID:33028630
- Rme-8: Rme-8<js2> (larval stage) PMID:38996053; Rme-8<js1> (larval stage) PMID:38996053; Rme-8<js3> (larval stage) PMID:38996053
- rn: rn<KI.EGFP> (adult stage) PMID:26497147; rn<tot> (adult stage) PMID:26497147; rn<tod> PMID:24268416; 2 more
- RNaseZ (Ribonuclease Z): RNaseZ<03P028> PMID:26092715
- robl: robl<MB> (recessive, somatic clone, third instar larval stage) PMID:18758452; robl<MB> (somatic clone) PMID:12571111; robl<Z> (somatic clone) PMID:12571111; 1 more
- robo1: robo1<1> (embryonic stage 14) PMID:16341212; robo1<unspecified> PMID:17164414; robo1<4> PMID:17565966; 35 more
- robo2: robo2<8> PMID:18273400; robo2<x135> PMID:14651924; robo2<unspecified> PMID:12397103; 4 more
- robo3: robo3<1> (adult stage, female, somatic clone) PMID:27265393; robo3<1> (adult stage) PMID:27780041; robo3<1> (embryonic stage) PMID:20144763; 8 more
- rod: rod<unspecified> (third instar larval stage, drug conditional) PMID:25616898; rod<Z3.GFP> (third instar larval stage) PMID:25616898; rod<Z3> (third instar larval stage) PMID:25616898; 1 more
- Rok: Rok<2> (recessive, somatic clone) PMID:11672527
- rol: rol<1>
- Rop: Rop<G27> (somatic clone, third instar larval stage) PMID:26483382; Rop<A19> (larval stage, somatic clone) PMID:26483382; Rop<G27> (larval stage, somatic clone) PMID:26483382; 1 more
- Rpn6: Rpn6<k00103> (somatic clone) PMID:12818174
- Rpn8 (Regulatory particle non-ATPase 8): Rpn8<k08003> (pupal stage) PMID:16210248; Rpn8<k08003> (somatic clone) PMID:12818174
- rsh: rsh<1> (third instar larval stage) PMID:21422168
- rst: rst<6> PMID:18166433
- Rtca: Rtca<Δ> (larval stage, recessive) PMID:41325493
- RtcB: RtcB<1-4B> (larval stage) PMID:41325493
- RtGEF (Rho-type guanine nucleotide exchange factor): RtGEF<1> PMID:11709153
- Rtnl1: Rtnl1<1.W> (third instar larval stage) PMID:28742022
- ru: ru<PLLb> (third instar larval stage) PMID:20957186
- rumi: rumi<Δ26> PMID:18243100
- rut (rutabaga): Adcy1<rut-1> PMID:10756069; Adcy1<rut-1> PMID:10818133; Adcy1<rut-1> (third instar larval stage) PMID:21422168; 3 more
- Rx: Rx<10155> (P-stage, somatic clone) PMID:27455861; Rx<10155> (embryonic stage) PMID:27455861; Rx<10155> (somatic clone, third instar larval stage) PMID:27455861
- RyR: RyR<16> (dominant, third instar larval stage) PMID:25451193
- S: S<IIN> (third instar larval stage) PMID:20957186; S<IIN> PMID:15511644; S<54> (embryonic stage) PMID:11269504

Identifier: FBcv:0000435
Synonyms: neuroanatomy defective
Parent terms: is a phenotype
